PACSIN2 (Homo sapiens): relations recorded in curated interaction databases

PACSIN2 interacts with ABCF3 (BioGRID) [PMID 33961781]; ACE2 (BioGRID) [PMID 34709727]; ACOX1 (BioGRID) [PMID 31536960]; ACTG1 (BioGRID) [PMID 35271311]; ADAM10 (IntAct) [PMID 25036101]; ADAM17 (IntAct) [PMID 25036101]; AHCY (IntAct) [PMID 28877994]; ANKS1A (BioGRID) [PMID 22863883]; APBB1IP (BioGRID) [PMID 19041431]; ARF6 (BioGRID) [PMID 34079125]; ARIH2 (BioGRID) [PMID 35831314]; ASAP1 (IntAct/BioGRID) [PMID 16636290, 19041431]; AURKA (BioGRID) [PMID 32989298]; BAP1 (BioGRID) [PMID 35446349]; C11orf52 (BioGRID) [PMID 34079125]; CARS1 (BioGRID) [PMID 19041431]; CAV1 (BioGRID) [PMID 34079125]; CCAR2 (BioGRID) [PMID 35831314]; CCDC71 (BioGRID) [PMID 33961781]; CDC42 (BioGRID) [PMID 31871319]; CDH1 (BioGRID) [PMID 25468996]; CERT1 (BioGRID) [PMID 22863883]; CFTR (IntAct) [PMID 36012204]; CLEC16A (BioGRID) [PMID 35271311]; CLIP1 (BioGRID) [PMID 35831314].
PACSIN2 interacts with CLXN (BioGRID) [PMID 33961781]; COBL (IntAct/BioGRID) [PMID 26186194, 28514442, 32296183, 33961781, 35271311]; COBLL1 (IntAct/BioGRID) [PMID 26186194, 28514442, 33961781, 35271311]; COPA (BioGRID) [PMID 35831314]; COPG1 (BioGRID) [PMID 35831314]; COQ3 (BioGRID) [PMID 33961781]; CRTAP (BioGRID) [PMID 35831314]; CTTN (IntAct) [PMID 28877994]; CYFIP2 (BioGRID) [PMID 19041431]; DDX55 (BioGRID) [PMID 33961781]; DIDO1 (BioGRID) [PMID 33961781]; DIPK1A (BioGRID) [PMID 33961781]; DIRAS3 (BioGRID) [PMID 34079125]; DNAJB8 (BioGRID) [PMID 33957083]; DNAJC5 (BioGRID) [PMID 33957083]; DNM1 (BioGRID) [PMID 11082044]; DNM2 (IntAct/BioGRID) [PMID 16551695, 19041431]; DPP4 (BioGRID) [PMID 34709727]; EGFR (IntAct/BioGRID) [PMID 35384245]; EHD1 (BioGRID) [PMID 15371016]; ENTPD1 (BioGRID) [PMID 33961781]; EPB41L2 (BioGRID) [PMID 35831314]; EPHA4 (IntAct/BioGRID) [PMID 35384245]; EPHA5 (IntAct/BioGRID) [PMID 35384245]; EPHA7 (IntAct/BioGRID) [PMID 35384245].
PACSIN2 interacts with EPHB2 (IntAct/BioGRID) [PMID 35384245]; ERP44 (IntAct/BioGRID) [PMID 26496610]; EWSR1 (BioGRID) [PMID 24999758]; EXOSC8 (BioGRID) [PMID 34133714]; EZR (IntAct/BioGRID) [PMID 29568061]; FASLG (BIND/IntAct/BioGRID/HPRD) [PMID 12023017, 16318909]; FGFR1 (IntAct/BioGRID) [PMID 35384245]; FGFR4 (IntAct/BioGRID) [PMID 35384245]; FOXA1 (BioGRID) [PMID 30572598]; FTL (BioGRID) [PMID 22863883]; FTSJ3 (BioGRID) [PMID 33961781]; GARS1 (BioGRID) [PMID 33961781]; GSC2 (IntAct/BioGRID) [PMID 32296183]; GSK3B (BioGRID) [PMID 30711629]; GTF2E2 (IntAct/BioGRID) [PMID 28514442]; HELZ2 (BioGRID) [PMID 35271311]; HNRNPC (BioGRID) [PMID 35831314]; HSP90B1 (BioGRID) [PMID 35831314]; HSPA1A (BioGRID) [PMID 19041431]; HSPA1B (BioGRID) [PMID 19041431]; HSPA7 (BioGRID) [PMID 19041431]; HSPA8 (BioGRID) [PMID 19041431]; HSPD1 (BioGRID) [PMID 26344197]; IFITM3 (BioGRID) [PMID 34709727]; INSIG1 (BioGRID) [PMID 33961781].
PACSIN2 interacts with IRF5 (IntAct/BioGRID) [PMID 35140242]; JAZF1 (IntAct) [PMID 35016035]; KCNK3 (IntAct) [PMID 36012204]; KHDRBS1 (BioGRID) [PMID 19041431]; KIAA0408 (BioGRID) [PMID 33961781]; KPNA4 (BioGRID) [PMID 35831314]; KRAS (BioGRID) [PMID 30639242, 34079125]; LAMP1 (IntAct/BioGRID) [PMID 29568061, 34079125]; LAMTOR1 (BioGRID) [PMID 34079125]; MAPT (IntAct) [PMID 35063084]; MCFD2 (BioGRID) [PMID 31536960]; MECOM (BioGRID) [PMID 23858473]; MEOX2 (IntAct/BioGRID) [PMID 25416956, 32296183]; MICALL1 (BioGRID) [PMID 19041431, 35271311]; MOV10 (BioGRID) [PMID 22658674]; MPRIP (IntAct/BioGRID) [PMID 26186194, 28514442, 33961781, 35271311]; NAPA (IntAct) [PMID 28877994]; NAPG (IntAct) [PMID 28877994]; NCKIPSD (IntAct) [PMID 35016035]; NRAS (BioGRID) [PMID 30639242]; NTRK2 (IntAct/BioGRID) [PMID 35384245]; NTRK3 (IntAct/BioGRID) [PMID 35384245]; NXF1 (BioGRID) [PMID 22658674]; OCLN (BioGRID) [PMID 34079125]; PACSIN1 (IntAct/BioGRID/HPRD) [PMID 11082044, 16189514, 20936779, 25416956, 28514442, 31413325 and 2 more].
PACSIN2 interacts with PACSIN3 (IntAct/BioGRID/HPRD) [PMID 11082044, 26186194, 28514442, 32296183, 33961781, 35271311]; PBX4 (IntAct/BioGRID) [PMID 32296183]; PDIA4 (BioGRID) [PMID 35831314]; PHGDH (IntAct) [PMID 28877994]; PIGF (BioGRID) [PMID 33961781]; PLEKHA7 (IntAct) [PMID 28877994]; PLOD2 (BioGRID) [PMID 22863883]; POT1 (IntAct/BioGRID) [PMID 21044950]; PPP1R12A (BioGRID) [PMID 35271311]; PPP2R5C (BioGRID) [PMID 22863883]; PRECSIT (BioGRID) [PMID 33961781]; PRKN (BioGRID) [PMID 35509820]; PRNP (IntAct/BioGRID) [PMID 29791485]; PTGES3 (BioGRID) [PMID 26344197]; PTPN12 (BioGRID) [PMID 22863883]; PXK (BioGRID) [PMID 33961781]; RAB11A (BioGRID) [PMID 34079125]; RAB35 (BioGRID) [PMID 34079125]; RAB3B (BioGRID) [PMID 34079125]; RAB5A (BioGRID) [PMID 34079125]; RAC1 (BioGRID) [PMID 31871319]; RAC3 (BioGRID) [PMID 31871319]; RAI14 (IntAct/BioGRID) [PMID 28514442, 33961781, 35271311]; RAMP1 (BioGRID) [PMID 33961781]; RCN1 (BioGRID) [PMID 35831314].
PACSIN2 interacts with RFFL (BioGRID) [PMID 30659120]; RHOA (IntAct/BioGRID) [PMID 31871319, 34591642]; RHOB (BioGRID) [PMID 34079125]; RHOD (BioGRID) [PMID 31871319]; RHOF (BioGRID) [PMID 31871319]; RHOG (BioGRID) [PMID 31871319]; RHOH (BioGRID) [PMID 31871319]; RHOJ (BioGRID) [PMID 31871319]; RHOQ (BioGRID) [PMID 31871319, 35271311]; RHOU (BioGRID) [PMID 31871319]; RHOV (BioGRID) [PMID 31871319]; RIC8A (IntAct/BioGRID) [PMID 32296183]; RIN3 (IntAct/BioGRID) [PMID 32552912]; RND1 (BioGRID) [PMID 31871319]; RND2 (BioGRID) [PMID 31871319]; RND3 (BioGRID) [PMID 31871319]; RNF145 (BioGRID) [PMID 33961781]; RPN1 (IntAct) [PMID 28877994]; RPRD1B (IntAct) [PMID 28877994]; RPSA (IntAct) [PMID 28877994]; RRBP1 (IntAct) [PMID 28877994]; RSPRY1 (IntAct) [PMID 28877994]; RYK (IntAct/BioGRID) [PMID 35384245]; SAFB (IntAct) [PMID 28877994]; SAFB2 (BioGRID) [PMID 35831314].
PACSIN2 interacts with SBK1 (BioGRID) [PMID 19041431]; SDC4 (IntAct) [PMID 28877994]; SEC13 (IntAct) [PMID 28877994]; SEC23A (IntAct) [PMID 28877994]; SEC23B (IntAct) [PMID 28877994]; SEC24C (IntAct) [PMID 28877994]; SEH1L (IntAct) [PMID 28877994]; SEMA7A (IntAct) [PMID 28877994]; SEPHS1 (IntAct) [PMID 28877994]; SEPTIN2 (IntAct) [PMID 28877994]; SEPTIN7 (IntAct) [PMID 28877994]; SERPINH1 (IntAct) [PMID 28877994]; SET (IntAct) [PMID 28877994]; SETD1A (IntAct) [PMID 28877994]; SF1 (IntAct) [PMID 28877994]; SF3A3 (BioGRID) [PMID 35831314]; SFPQ (IntAct) [PMID 28877994]; SGF29 (IntAct) [PMID 28877994]; SGTA (IntAct) [PMID 28877994]; SH3BP1 (IntAct/BioGRID) [PMID 32203420]; SH3GL1 (IntAct) [PMID 28877994]; SH3KBP1 (IntAct) [PMID 28877994]; SHBG (BioGRID) [PMID 15862967]; SHKBP1 (IntAct) [PMID 28877994]; SIPA1L3 (IntAct) [PMID 28877994].
PACSIN2 interacts with SLBP (IntAct) [PMID 28877994]; SLC35G1 (BioGRID) [PMID 33961781]; SLU7 (BioGRID) [PMID 33961781]; SMARCA2 (BioGRID) [PMID 35831314]; SMN1 (IntAct) [PMID 28877994]; SMN2 (IntAct) [PMID 28877994]; SMTN (IntAct) [PMID 28877994]; SNRNP70 (IntAct) [PMID 28877994]; SNW1 (IntAct) [PMID 28877994]; SNX9 (IntAct) [PMID 28877994]; SORBS1 (IntAct) [PMID 28877994]; SORBS2 (IntAct) [PMID 28877994]; SPINT1 (IntAct) [PMID 28877994]; SPTAN1 (IntAct) [PMID 28877994]; SPTBN1 (IntAct) [PMID 28877994]; SQSTM1 (IntAct) [PMID 28877994]; SRC (IntAct) [PMID 28877994]; SRF (IntAct) [PMID 35016035]; SRRM2 (IntAct) [PMID 28877994]; SRRT (IntAct) [PMID 28877994]; SSR1 (IntAct) [PMID 28877994]; ST13 (BioGRID) [PMID 26344197]; STK11 (BioGRID) [PMID 33961781]; STOML2 (IntAct) [PMID 28877994]; STON2 (IntAct) [PMID 28877994].
PACSIN2 interacts with STX6 (BioGRID) [PMID 34079125]; STX7 (BioGRID) [PMID 34079125]; SUZ12 (IntAct) [PMID 35016035]; SWAP70 (BioGRID) [PMID 22863883, 33961781]; SYNJ1 (BioGRID) [PMID 11082044]; SYVN1 (BioGRID) [PMID 32888949]; TAGLN (IntAct) [PMID 32774160]; TAS2R31 (BioGRID) [PMID 33961781]; TERF1 (IntAct/BioGRID) [PMID 21044950]; TERF2IP (IntAct/BioGRID) [PMID 21044950]; TGOLN2 (IntAct/BioGRID) [PMID 29568061]; THG1L (IntAct/BioGRID) [PMID 26186194, 28514442, 33961781]; TMEM17 (IntAct/BioGRID) [PMID 26638075]; TPR (BioGRID) [PMID 35831314]; TRIM25 (BioGRID) [PMID 29117863]; TRIM67 (BioGRID) [PMID 36215168]; TRIOBP (BioGRID) [PMID 33961781, 35271311]; TRIP10 (BioGRID) [PMID 35831314]; TRPV4 (HPRD) [PMID 16627472]; UGP2 (BioGRID) [PMID 22863883]; VASN (BioGRID) [PMID 22863883]; VDR (BioGRID) [PMID 33961781]; WAS (BioGRID) [PMID 19041431]; WASL (IntAct/BioGRID/HPRD) [PMID 11082044, 12426380, 32296183]; WIPF1 (BioGRID) [PMID 19041431].
PACSIN2 interacts with WIPF2 (IntAct/BioGRID) [PMID 26186194, 28514442, 33961781]; ZBTB44 (BioGRID) [PMID 33961781]; ZNF10 (BioGRID) [PMID 33961781]; ZNF75A (BioGRID) [PMID 33961781]; ZRANB1 (BioGRID) [PMID 35944360].